Organism: Mus musculus
Source: miEAA, miRTarBase mature

microRNAs (4):
mmu-miR-129-5p mmu-miR-880-3p mmu-miR-378b mmu-miR-1897-5p

microRNA set: Dcaf6
